abacavir
Homo sapiens, DSigDB

Evidence: approved drug, ChEMBL activity

Targets (3):
- ABCC1 (ATP binding cassette subfamily C member 1 (ABCC1 blood group))
- ABCC2 (ATP binding cassette subfamily C member 2)
- ABCC3 (ATP binding cassette subfamily C member 3)
